# PMC9441062-12967 2022 3593 MOESM1 ESM.docx-0-Supplementary Table S1 Novel RET Partner Genes In NSCLC Identified In The Study Cohort 1 RET

Organism: Homo sapiens
Source: Enrichr library Rummagene kinases
Set type: gene sets mined from supplementary tables of open-access papers
Resource: https://rummagene.com/

Genes (17):
SGMS1, CDH23, SPECC1L, AFF2, GOLGA5, TNIP1, FGF1, RIC1, RABEP1, LRMDA, CELF2, RASGEF1A, RABEP2, FXYD4, VSTM4, NEURL1, CAMK1D

Study: PMC9441062
